# H3K9me3_H1

Organism: Homo sapiens
Source: Harmonizome dataset Roadmap Epigenomics Histone Modification Site Profiles
Set type: histone modification site profile
Association: gene-histone modification site profile associations by modification of histone near gene in cell or tissue
Measurement: histone DNA-binding by ChIP-seq

Genes (934):
TRA2B, CD70, FLT3LG, MIR598, HAX1, ADAMTS8, TGM2, DYNC1LI2, TMEM170A, CISD3, LOC100286922, FLG, PROKR2, LOC100507156, PAGE3, POTEC, GPR156, LOC401320, FIS1, ZNF454, MIR487B, MIR449C, GPT2, PPP2R3C, ICAM1,
LINC00319, URB1-DT, FRS3, HGC6.3, FAM24B, CMTM3, DNAJC30, GFER, MORF4L2, CABP5, EIF1AD, H2BW1, KRT32, NPR1, OR1A1, FAM153CP, HOTAIRM1, TMEM179B, CCDC144A, MIR145, PAFAH2, GJB4, CLEC17A, DEFB115, SLC6A16,
SCAI, LOC400958, OR10H4, MRPS34, LOC100134868, SRD5A2, SLC30A5, TTTY20, DMRT3, MDS2, NFAM1, RNF126, EPHA4, RNF212, PRPH, ZBTB20-AS1, SSTR2, TBC1D3P2, AKR1D1, GRAMD4, ASPRV1, MIR339, MIR4283-1, TUFM, CCDC163,
S100A6, PLEKHJ1, MIR4283-2, KRTAP10-8, MIR140, MIR3648-1, CKLF, PENK, ZNF558, TDRD10, HNF1B, DNASE1L2, MEI1, TUBA3D, IGSF11, SPESP1, PHYH, MIR543, CNTD1, KRTCAP2, PPM1F, TAOK2, CDC73, PRSS48, OR4C13,
PDCL2, ATP6V1G2, DHRS13, ZSCAN18, OR2M7, MRPL49, GPRC5B, FAM153B, SNORD115-11, KRT2, TOR2A, PCDHGA5, ANKRD18B, MIR525, SNORD115-18, UBE2QL1, MRPL43, ZNF595, LINC01600, MAN2C1, SNORD57, H3-4, PLA2G2F, TOR1AIP1, PRSS42P,
GPR26, MIR526B, PLA2G4F, LOC100289650, PARP3, MCF2L, H2BC3, FGR, LOC100128361, TAF1L, NKX2-3, OR5D16, SNX32, PRSS50, U2AF1, VPS36, CGB1, CENPB, FMNL3, NMRAL1, NLRP11, VKORC1, METTL25, PSG4, MANBA,
CHD9, ADAM1A, ZNF786, SNAR-G1, ADGRG3, CILK1, SLC25A2, TDRD7, LOC100287834, SYCE2, PPIB, DHX8, FITM2, ARPC3, RNPEPL1, RBIS, MAPK14, CCDC144BP, ATMIN, INKA1, DTX4, COXFA4L2, LOC100132352, LILRA1, MIR185,
ELOVL2, OR4C46, RNF216, PRORP, TMEM184A, SDF2L1, FAM90A10, FAM9A, RAP1GAP2, VEGFA, OR1L6, AGFG1, GFM1, MIR410, WNT11, TMBIM4, KRT75, SCGB1B2P, OR4K5, PCDHGB2, SCGB2B2, ZNF212, MIR3689A, MCAM, BUD23,
LINC02901, NHLRC1, PDS5B, MIR4281, SPTB, FAM220A, LOC285593, GRAMD1B, BOLL, LOC283194, LRRK1, INA, LTBP2, NPAP1, CRY2, PLA2G2E, OR10Q1, LOC284798, RELB, CYP24A1, ABCB9, IRF5, ZNF584, MAGEB2, LCE1E,
NLRP8, OR7E14P, LGI3, FUNDC2P2, DNMT3A, SBF1P1, ABCA15P, OR5B3, LINC02716, SLC37A4, IL20, OR4A16, ASNSD1, HBM, PPY2P, OR4P4, PSG2, CATSPERG, DRD5, MIR769, SPRNP1, UROD, CCDC116, FUCA1, LPAR2,
RAB6B, EIF3G, SNAR-I, SLC32A1, CNPY1, TMEM95, PRR21, S100A14, RNF216P1, AQP7, KRTAP10-3, FAM24B-CUZD1, DRG2, LINC01554, CCDC85A, FAM217B, LINC01194, DGCR11, MEOX2, MYLIP, ACTBL2, STT3A, ZBTB47, U2AF2, C1orf220,
MIR411, METTL5, SLC45A2, PCDHGA8, DEFB118, MYO1H, PITPNM2, CHEK2P2, RPRM, GOSR1, NEFH, USP9Y, SLC26A10P, LOC399815, SLC22A11, BRD4, YARS2, CDK2AP2, SNORD37, GYG2P1, PIWIL1, MUCL1, RNF32, SPATA20, SMIM5,
VSX2, RAB8A, XAGE5, TCP11, GID4, ATL3, SPEF2, CD8A, PPP1R2C, UNC13D, ZSCAN12P1, HLTF, KRTAP7-1, ZNF717, DEFB128, FMR1NB, KLHL35, DPP8, GLI1, GPD1, LOC644936, TPTE, SNAPC5, IGFL4, LOC284661,
OR1D2, PRSS3, TUBB2B, DEFB126, UGT1A3, TIMM13, LILRA2, NNAT, BICDL3P, HSPA2, DECR1, PDHA2, ARK2N, PDS5A, KLK4, LOC146481, SPACA1, ANKRD2, ERMP1, IL6R, FKBP5, LPIN3, FBP1, ANKRD30B, HRNR,
OR7G2, CCER1, CPNE5, MEG3, ACTA1, NPM2, SLC30A10, NOXO1, DENR, RHEX, ZNF718, CNMD, LINC00442, TOP1MT, ASB6, ATP6V0D1, RRM2, DLK1, POMK, CSNK1A1L, NOL9, KRTAP4-6, COL8A2, LCE6A, RACK1,
LOC650226, MRGPRX3, LOC100499194, NCOR1P1, MIR3689B, OR7E5P, RASGRF1, LINC00304, MIR1909, ABR, PALD1, FAM133B, IKBKE, PIERCE1, POLR3E, ATL1, MIR433, MIR3620, TMEM134, ARHGAP22, S100A12, CCDC83, KIF3B, EIF4E, RHOC,
NAPSB, SDR42E1, PLXNB3, OR2T11, DPAGT1, RASSF10, TSEN54, SHE, APPBP2, ESPNP, VN1R2, LOC100129520, UBAP1, RPF1, DDX43, LOC440040, PDGFB, MIR601, KCND3, ZDHHC11, DLX3, MIR3618, SNORD124, ADRA1A, PIP5K1C,
SRP9, ODAD1, AHCYL1, ZNF767P, OR2W3, TTC31, TCN2, JTB, LINC03124, MT1E, STK17A, SPATA32, SNORD34, XAGE3, MAP4K5, OR14A16, HDDC3, HOXD1, DEFB129, PPARD, ZNF560, ZBTB45, ZGPAT, SCD5, PCDHGB8P,
PRKACG, CHST5, C19orf18, SNORD33, KRT3, TUB, SAMD4B, SH3GLB2, LIF, HINT3, ARRB2, GPR62, LOC727710, TSPY2, SPATA31H1, OR8S1, TAFA2, IRF9, KRTAP10-4, GUSBP10, MIR127, UPB1, MMACHC, PGLYRP2, GLUD2,
FPR2, TWNK, SLC60A2, ZNF74, OR10J5, TYRO3P, DISP3, MIR656, H4C7, SYCP3, TBX1, CRYBB2P1, PAGE2B, CROCCP2, LILRB4, CCDC124, ZNF408, FCHSD2, RNF207, TDRD12, C18orf63, ATPAF2, LOC100130238, CST9L, HOXD10,
SRPRB, PRR23C, GRIN1, SLC45A3, VSTM2L, NKX6-2, MIR4734, ZNF398, LOC728084, ARL4A, LOC100129034, EVA1C, TSPYL6, SHD, CD7, CATSPERD, MAP3K5, MIR150, MAML2, BCRP2, CLEC9A, SP5, PTGER1, SNORD116-16, TRH,
ACTL8, PINK1, ASCL2, ZFPM1, SNAR-C3, DHX40, FLJ36000, DDX11L2, CBY1, EFHD1, HOXC10, MMP2, LINC00207, NFKB2, MIR3689F, ZNF280D, CKLF-CMTM1, RNF224, LOC100129534, ABCC8, NOS3, SNORA71B, MIR3147, LZTR1, BPIFA2,
LOC100129055, NOC2L, DDX11L10, SAGE1, ARL6IP1, H2BP1, ANXA2P2, OR2G6, CST5, SNORD116-19, NUDT17, SNORD116-29, MRPS2, C12orf76, PIP5K1P1, ROCK1P1, MIR1289-2, QTGAL, SNX16, UBL4B, SCN2A, ADIG, PKD2L2, ENPP7, ATP5MC2,
MYL5, SNORD115-3, ZXDA, TEKT4, DAGLA, RAB11FIP1, C5orf47, ALG1L1P, SF3A2, NSG2, SHISAL2A, REM1, C17orf100, PDIA3P1, EID2B, SPACA7, FAM107A, KAT5, ESS2, SH3BP1, ARL8B, PRAME, MAGEL2, COX7B, ZNF572,
STAG1, MIR371B, TSSK1B, LOC100507501, RPL10L, MIR3689D2, SNORD115-29, DCAF12L1, MIR379, OR4C6, ARHGAP39, LINC01558, DCAF4L2, SIVA1, UNC13B, CHD1L, ENOSF1, NT5C1A, CCL19, LOC100240735, ALAD, GRM6, SF3A3, ALPL, FAM27C,
OTOP1, C5orf58, CCDC166, ZNF662, KRTAP20-3, MYO18A, PRAMEF10, LOC440461, RBSN, CYP11B2, STC2, ZNF300P1, C16orf95, KCNQ1OT1, C10orf88, OR4C45, SOWAHA, LCN8, RGCC, SLC47A2, SLC35G5, SLC30A1, SH3GL1, ENDOG, TMEM125,
PRR23B, LOC653486, TIMM22, DSCR9, PCDHGA2, ECHDC3, GLS2, RIMBP2, ZNF425, ZNF137P, KRTAP6-1, LOC730668, PLD6, OR2M2, GHSR, CYP2F1, RTL6, SNAR-D, NYAP1, CDC27, ITGA11, NDST1, MIR1185-2, SNORD56, RNF17,
MIR4499, CLPB, ZFR2, ALG10, TIPARP, PATZ1, CALN1, WNT10A, FGF21, MIOX, DDO, RFPL4A, TMEM219, SNORD35A, CD3D, MIR380, LOC100506730, KLKP1, GPR155, OMA1, MSRB1, IRGM, ATP6V1E2, CEP120, LSMEM1,
TNFRSF21, YBX3P1, EGR2, ADIPOQ, CBR1, GPR20, TRPV3, MIR129-1, TCF23, ADGRF3, NCEH1, TDRD6, ABCA17P, LOC375196, RPL5, PRDM11, FNTB, ERMN, LYAR, RBM17, BCL2L10, RASL10A, MIR4722, KRTAP9-8, TRIM60,
TUBB8, C15orf61, LOC646214, MND1, MIR608, LRG1, CAT, EME2, GPD1L, ART3, NOX5, DIO3, CFAP157, PLXNA4, CADM4, NKIRAS2, TBCB, NFKBIL1, TEX11, CCDC59, PCDHB5, RSPO1, ZBTB49, ABCA3, NLRP13,
PES1, CNPY2, MIR622, LGI4, NDUFA6, TBC1D26, POTEH, CCDC142, KLHDC8B, COX8C, HOXD3, SARS2, NUBPL, SNORD115-35, ZBTB34, ADAD2, OLIG1, TMEM45B, MIR130A, ANKRD30BP2, HOXC12, ADAMTS5, LOC100287704, OR7C2, EDNRB,
NPC1L1, MIR487A, NKX2-4, OR1F2P, PTP4A3, PCBD2, TEX55, IPO9, CALML5, KCNA2, CLDN4, FBXO34, MIR1226, SELENON, ARID3C, PRAMEF11, CCDC144CP, MIR485, URB1, KCNE1, SNORD115-17, PDRG1, CPEB1, OR4N3P, GUCY2EP,
SCNN1G, ADM5, NTSR2, ZFYVE27, FAH, HSH2D, C3orf36, LINC00221, WBP2NL, OTOP2, KRTAP19-2, SERPINE3, SNAR-H, MIR4498, DMRTA2, PLEKHD1, FAM193A, ZNF729, POLR1F, EMILIN1, ATG16L1, NABP2, DLX5, EBF2, SYT12,
MIR299, PDE4DIP, LOC100130673, PODXL2, CDC14C, SLC35G3, ZNF528, MYPOP, LOC100131635, SOHLH2, OR4K1, BIRC8, MIR34A, ZNF283, OR1N2, SPG11, RARS1, HAO1, SACK1D, TAMM41, PER3, GPR50, ABCA2, PASD1, RPGR,
SCARF1, MIR4323, WNT3A, LOC253044, ZNF37A, EPS8L1, ARSA, TBC1D3P5, COMTD1, ALKBH2, DDX25, HOXA9, UGT1A4, MIR3689D1, PRSS46P, SRGAP3, PCDHGB4, MYBPC3, PRSS38, SYNDIG1, ZNF248, OR4M2, ASMT, MIR1322, PKP1,
ZNF32-AS3, C5orf52, LCK, SNORD116-17, ELOVL3, SNRPE, RPL39L, SNORD115-19, RBM44, CEACAM18, MRS2P2, PPBP, PDE2A, POU2F2, HPCA, KHK, FBLL1, FTHL17, WDR38, MIR589, RET, FAU, RTP2, OR2L3, DOP1A,
TINF2, LOC286083, LCE4A, ACTR3BP2, FOXRED2, PAGE2, SCGB1C1, PSG9, MIR218-2, OR4X1, RAD51D, METAP1, PDK2, MIR3689E, IQCC, CRH, BANF1, LOC284950, MIR4508, LCE3D, WNK4, MIR3689C, TRIM4, KATNBL1, MYOD1,
KLHL22, FMO4, HOXA1, LINC01148, HYAL4, JUN, CSF3, POTED, C22orf39
